Hepatitis C
Homo sapiens, Enrichr library DisGeNET

Set type: genes associated with a disease
Resource: https://www.disgenet.org

Genes (782):
AAK1, ABCA1, ABCB11, ABCB6, ABCC2, ABCD1, ACAT1, ACD, ACE, ACKR1, ACSL3, ACTB, ADAMTS13, ADAR, AFM, AFP, AGO2, AGRP, AHCY, AHSA1, AICDA, AIMP1, AIMP2, AKR1B1, AKR1B10,
AKT1, ALB, AMPD1, ANGPT1, ANXA6, AP2M1, APAF1, APOA1, APOA2, APOB, APOBEC3B, APOC1, APOC3, APOC4, APOE, APOH, APRT, ARF1, ARG1, ARHGAP24, ARID2, ARTN, ASPM, ATF2, ATN1,
AXL, AZIN1, BACH1, BCHE, BCL2, BCL2L1, BCL2L11, BCL2L12, BCL6, BID, BLNK, BLVRA, BMPER, BRD4, BST2, BW54, C1QBP, C3, CABIN1, CAP1, CARD16, CASP3, CASP8, CASP9, CAT,
CBLIF, CCL17, CCL2, CCL22, CCL3, CCL3L1, CCL4, CCL4L1, CCL4L2, CCL5, CCL8, CCN2, CCR2, CCR3, CCR5, CD14, CD19, CD1D, CD209, CD274, CD28, CD300A, CD300LF, CD33, CD38,
CD40LG, CD55, CD6, CD63, CD68, CD69, CD81, CD82, CD99, CDC42, CDKN1A, CDKN1B, CDKN2A, CDKN2B, CDKN3, CDSN, CEBPB, CES1, CH25H, CHI3L1, CHP1, CHUK, CIB1, CINP, CKB,
CLDN1, CLDN6, CLDN7, CLEC4M, CLIP1, CLIP2, CLOCK, CLU, CNBP, CNR1, CNR2, COMT, COP1, COX8A, CPT1A, CREB3, CRHR2, CRK, CRP, CRY2, CSK, CSNK1A1, CSNK1D, CSNK1G2, CSNK1G3,
CTAA1, CTLA4, CTNNB1, CTSS, CX3CL1, CXCL1, CXCL10, CXCL11, CXCL12, CXCL8, CXCL9, CXCR3, CXCR4, CYP17A1, CYP1A1, CYP1A2, CYP2A6, CYP2B6, CYP2C9, CYP2D6, CYP2E1, CYP3A4, DCLK1, DCTN3, DCTN4,
DCX, DDB1, DDIT3, DDR1, DDX3X, DDX46, DDX6, DEPDC5, DFFA, DGAT1, DHCR24, DHX16, DNMT1, DPP4, DUSP1, DYNC1H1, E2F1, EDNRA, EDNRB, EEF1A2, EGF, EGFR, EIF2A, EIF2AK2, EIF2AK3,
EIF2S1, EIF2S2, EIF2S3, EIF3A, EIF4A1, EIF4A2, EIF4E, EIF4EBP1, EIF4G1, ELANE, EMB, ENAM, ENPP1, ENPP2, EPCAM, EPHA2, EPHA3, EPHB2, EPHX1, EPO, ERC1, ERVK-10, ERVK-11, ERVK-18, ERVK-19,
ERVK-20, ERVK-21, ERVK-24, ERVK-25, ERVK-32, ERVK-6, ERVK-7, ERVK-8, ERVK-9, ERVW-1, ESR1, ESR2, F2, FAM107B, FAP, FAS, FASLG, FASN, FBP1, FCGR3A, FCGR3B, FCN2, FHIT, FKBP2, FKBP4,
FKBP5, FLNB, FLT1, FN1, FOXA2, FOXO1, FOXO3, FOXP3, FTH1, FUBP1, FUNDC2, G3BP1, G6PC1, GADD45B, GAP43, GAPDH, GBF1, GDE1, GDF15, GEM, GFER, GFRA1, GGT1, GGT2P, GGTLC1,
GGTLC3, GGTLC4P, GGTLC5P, GLI3, GLT8D2, GNB3, GNE, GOLM1, GOLPH3, GP2, GP6, GPAM, GPC3, GPT, GPX1, GPX2, GRAP2, GRB2, GSTK1, GSTM1, GSTT1, GTF2A1L, GTF2H1, GZMB, GZMH,
H1-5, HABP2, HACD1, HAMP, HAVCR1, HAVCR2, HBP1, HDAC9, HDDC2, HERC5, HFE, HINT1, HK2, HLA-A, HLA-B, HLA-C, HLA-DMA, HLA-DOA, HLA-DOB, HLA-DQA1, HLA-DQB1, HLA-DRB1, HLA-DRB4, HLA-E, HLA-G,
HM13, HMGCR, HMOX1, HMOX2, HNF1A, HNRNPD, HNRNPL, HP, HRAS, HSF4, HSP90B1, HSPA4, HSPA5, HSPA8, HSPB3, HTC2, HYCC1, ICAM1, ICAM3, IDO1, IFI27, IFI44, IFI6, IFIH1, IFIT1,
IFITM1, IFNA1, IFNA13, IFNA2, IFNA4, IFNAR1, IFNAR2, IFNB1, IFNG, IFNL1, IFNL2, IFNL3, IFNL4, IFNLR1, IGF1, IGF2, IGFALS, IGFBP1, IGFBP3, IGH, IGSF8, IL10, IL10RA, IL10RB, IL12B,
IL15, IL15RA, IL16, IL17A, IL17D, IL18, IL1A, IL1B, IL1R2, IL1RAPL2, IL1RN, IL2, IL22, IL23A, IL27, IL2RA, IL37, IL4, IL6, IL7, IL7R, ILF3, IMPDH2, IRAK1, IRAK2,
IRF1, IRF2, IRF3, IRF7, IRS1, ISG15, ISG20, ISYNA1, ITGAL, ITPA, IVNS1ABP, JAK1, KHDRBS1, KIDINS220, KIF1B, KIR2DL2, KIR2DL3, KIR2DS2, KIR2DS3, KIR2DS4, KIR3DL1, KIR3DL2, KIR3DS1, KIT, KLF6,
KLHL1, KLRB1, KLRC1, KLRG1, KLRK1, KMT5AP1, KRAS, KRT14, KRT18, KRT20, KRT8, LAG3, LAMP1, LAMP3, LBP, LCK, LDLR, LEP, LEPR, LGALS3BP, LGALS4, LGALS9, LINC01194, LNPEP, LOC102723407,
LOC102724197, LOC105369230, LOC107987479, LOX, LOXL2, LPAL2, LPL, LSAMP, LTA, LUM, LY9, LZTR1, MAFD2, MAP3K11, MAPK1, MAPK14, MAPK8, MAPKAPK3, MAPKAPK5, MASP1, MASP2, MAVS, MBL2, MBTPS1, MCL1,
MERTK, MET, MFN2, MICA, MICB, MIF, MIP, MIR122, MIR1231, MIR125A, MIR126, MIR130A, MIR130B, MIR136, MIR155, MIR185, MIR196B, MIR208B, MIR20A, MIR21, MIR222, MIR223, MIR27A, MIR30A, MIR345,
MIR34A, MIR373, MIR483, MIR499A, MIR7-3HG, MIR942, MIRLET7G, MKI67, MMP1, MMP14, MMP2, MMP9, MPIG6B, MPO, MRC1, MRPL28, MS4A1, MT-CO2, MT1B, MTDH, MTG1, MTHFR, MTOR, MTTP, MVP,
MX1, MXD1, MYC, MYCN, MYD88, NANOG, NCAM1, NCR1, NCR3, NEK2, NF2, NFKB1, NFKBIB, NLRP3, NME1, NOS2, NOTCH2, NOX4, NPC1, NR0B2, NR1D2, NT5C1A, NTN1, NTPCR, NUAK2,
NUP62, NXF1, NXT1, OAS1, OASL, OCLN, OPRM1, OXTR, PAEP, PAX5, PCBD1, PCBP2, PCSK9, PDCD1, PDIK1L, PDLIM7, PDZK1, PER2, PF4, PGF, PGLYRP2, PHB2, PI4KA, PIAS3, PIK3CA,
PIK3CB, PIK3CD, PIK3CG, PITX1, PKLR, PLA2G1B, PLAAT4, PLAU, PLIN3, PNPLA3, POLA1, POLDIP2, POLDIP3, POMC, PON1, POTEF, PPARA, PPARG, PPARGC1A, PPIA, PPIB, PPIL1, PPIP5K1, PPP2R3B, PRB2,
PRF1, PRKAA1, PRKAA2, PRKAB1, PRSS1, PSMB8, PSME3, PTBP1, PTBP2, PTEN, PTGS2, PTK2B, PTPN11, PTPN22, PTPN7, PTPRC, PTX3, PXN, RAB18, RAB1A, RAB40B, RAB5A, RACGAP1, RAF1, RARA,
RB1, RBM45, RBP4, REXO1L1P, RHEB, RIGI, RIT2, RMDN1, RMDN2, RMDN3, RNASE1, RNASE4, RNASEL, RNF139, RNF19A, RNF7, ROBO3, ROS1, RPL17, RSS, RTEL1, S100A1, S100B, SAA1, SCAF1,
SCARB1, SDK2, SEC14L2, SELENOP, SEMA6A, SERPINA1, SERPINA13P, SERPINA3, SERPINB3, SERPINB6, SERPING1, SETD7, SFRP1, SIGMAR1, SLC10A1, SLC12A9, SLC17A5, SLC22A1, SLC25A20, SLC26A3, SLC28A2, SLC28A3, SLC29A1, SLC29A2, SLC2A2,
SLC30A8, SLCO6A1, SMAD2, SMAD3, SMAD4, SMIM10L2A, SMIM10L2B, SMOC1, SMOC2, SNCA, SOAT1, SOCS3, SOD1, SOD2, SORBS1, SOS1, SPATA2, SPP1, SPRR2A, SQSTM1, SRD5A2, SREBF1, SSB, SST, STAT1,
STAT2, STAT3, STAT4, STAT5A, STAT5B, STING1, STX4, SUB1, SYBU, SYCE1L, TAP1, TAP2, TAPBP, TAT, TBC1D20, TBK1, TBX21, TCHP, TFF3, TFR2, TFRC, TGFA, TGFB1, TGM2, THOP1,
THPO, TICAM1, TIMP4, TJP1, TLCD4, TLR2, TLR3, TLR4, TLR7, TLR8, TM7SF2, TNF, TNFRSF10A, TNFRSF1A, TNFRSF1B, TNFRSF8, TNFRSF9, TNFSF10, TNFSF13B, TOMM40, TOP2A, TP53, TP73, TPI1, TRAT1,
TRBV20OR9-2, TRIM22, TRIM56, TRIM69, TSLP, UBASH3B, UBE2B, UBL5, UGT1A7, UNC5A, UROD, USO1, USP18, VAPA, VAPB, VDR, VEGFA, VEGFD, VIM, VIPR1, VLDLR, VPS4A, VRK1, VTN, WDR11,
WNT1, WNT5A, XPR1, XRN1, XRN2, ZC3H12A, ZFYVE1
